Pongo abelii: curated Gene Ontology annotations (part 6 of 20)
Source: UniProt-GOA
Evidence codes: IC inferred by curator; IDA direct assay; ISS sequence or structural similarity; NAS non-traceable author statement; ND no data

negative regulation of neuron projection development (biological process, GO:0010977)
- ZNF365: involved in, ISS

negative regulation of non-canonical NF-kappaB signal transduction (biological process, GO:1901223)
- CYLD: involved in, ISS

negative regulation of nuclear receptor-mediated glucocorticoid signaling pathway (biological process, GO:2000323)
- BMAL1: involved in, ISS
- CLOCK: involved in, ISS

negative regulation of nuclear-transcribed mRNA catabolic process, nonsense-mediated decay (biological process, GO:2000623)
- PABPC1 (Polyadenylate-binding protein 1): involved in, ISS

negative regulation of oligodendrocyte progenitor proliferation (biological process, GO:0070446)
- SIRT2: involved in, ISS

negative regulation of ossification (biological process, GO:0030279)
- MEF2C: involved in, ISS

negative regulation of ovarian follicle development (biological process, GO:2000355)
- HYAL3: involved in, ISS

negative regulation of p38MAPK cascade (biological process, GO:1903753)
- CYLD: involved in, ISS

negative regulation of peptidyl-serine phosphorylation (biological process, GO:0033137)
- DMTN: involved in, ISS

negative regulation of peptidyl-threonine phosphorylation (biological process, GO:0010801)
- SIRT2: involved in, ISS
- DMTN: involved in, ISS

negative regulation of peptidyl-tyrosine phosphorylation (biological process, GO:0050732)
- DMTN: involved in, ISS

negative regulation of phagocytosis (biological process, GO:0050765)
- SNX3 (Sorting nexin-3): involved in, ISS

negative regulation of phosphatase activity (biological process, GO:0010923)
- CHP1: involved in, ISS

negative regulation of phosphatidylinositol 3-kinase/protein kinase B signal transduction (biological process, GO:0051898)
- FLCN: involved in, ISS

negative regulation of pre-miRNA processing (biological process, GO:2000632)
- BCDIN3D (RNA 5'-monophosphate methyltransferase): involved in, ISS

negative regulation of programmed cell death (biological process, GO:0043069)
- AMIGO2: involved in, ISS
- TSC22D1: acts upstream of, ISS
- PEPD (Xaa-Pro dipeptidase): involved in, ISS

negative regulation of proteasomal protein catabolic process (biological process, GO:1901799)
- MARCHF7: involved in, ISS
- PSMF1 (Proteasome inhibitor PI31 subunit): involved in, ISS

negative regulation of proteasomal ubiquitin-dependent protein catabolic process (biological process, GO:0032435)
- RPL11 (Large ribosomal subunit protein uL5): involved in, ISS
- CCAR2: involved in, ISS
- HSP90AB1 (Heat shock protein HSP 90-beta): involved in, ISS

negative regulation of protein ADP-ribosylation (biological process, GO:0010836)
- BANF1: involved in, ISS

negative regulation of protein K63-linked ubiquitination (biological process, GO:1900045)
- CEP63: involved in, ISS

negative regulation of protein autophosphorylation (biological process, GO:0031953)
- CHP1: involved in, ISS

negative regulation of protein autoubiquitination (biological process, GO:1905524)
- MARCHF7: involved in, ISS

negative regulation of protein binding (biological process, GO:0032091)
- ITGB1BP1: involved in, ISS

negative regulation of protein catabolic process (biological process, GO:0042177)
- AZIN1 (Antizyme inhibitor 1): involved in, ISS
- CDK5RAP3: involved in, ISS
- SIRT2: involved in, ISS
- NQO1: involved in, ISS

negative regulation of protein import into nucleus (biological process, GO:0042308)
- CHP1: involved in, ISS

negative regulation of protein kinase activity (biological process, GO:0006469)
- ITGB1BP1: involved in, ISS
- CHP1: involved in, ISS
- DKFZp459C1015: involved in, ISS
- RTRAF (tRNA-splicing ligase complex subunit RTRAF): involved in, ISS

negative regulation of protein kinase activity by regulation of protein phosphorylation (biological process, GO:0044387)
- CDK5RAP3: involved in, ISS

negative regulation of protein localization to cell surface (biological process, GO:2000009)
- GPM6B: involved in, ISS

negative regulation of protein localization to cilium (biological process, GO:1903565)
- GDI2: involved in, ISS

negative regulation of protein neddylation (biological process, GO:2000435)
- DCUN1D3: involved in, ISS

negative regulation of protein phosphorylation (biological process, GO:0001933)
- CHP1: involved in, ISS
- CDK5RAP3: involved in, ISS

negative regulation of protein secretion (biological process, GO:0050709)
- RSAD2: involved in, ISS

negative regulation of protein serine/threonine kinase activity (biological process, GO:0071901)
- CDK5RAP3: involved in, ISS

negative regulation of protein targeting to membrane (biological process, GO:0090315)
- ITGB1BP1: involved in, ISS
- DMTN: involved in, ISS

negative regulation of protein ubiquitination (biological process, GO:0031397)
- SQSTM1: involved in, ISS
- CHP1: involved in, ISS
- USP4 (Ubiquitin carboxyl-terminal hydrolase 4): involved in, ISS
- CDK1: involved in, ISS
- BEX4: involved in, ISS
- SPRY2: involved in, ISS

negative regulation of protein-containing complex assembly (biological process, GO:0031333)
- HSPA5: involved in, ISS
- AIDA: involved in, ISS (has input UniProtKB:O35625)

negative regulation of reactive oxygen species metabolic process (biological process, GO:2000378)
- SIRT2: involved in, ISS

negative regulation of retinoic acid biosynthetic process (biological process, GO:1900053)
- AKR1C3: involved in, ISS

negative regulation of serotonin uptake (biological process, GO:0051612)
- GPM6B: involved in, ISS

negative regulation of short-term synaptic potentiation (biological process, GO:1905513)
- PRRT2: involved in, ISS

negative regulation of signal transduction by p53 class mediator (biological process, GO:1901797)
- AARS1: involved in, ISS
- RNF34: involved in, ISS

negative regulation of skeletal muscle tissue development (biological process, GO:0048642)
- TGFB1: involved in, ISS

negative regulation of smooth muscle cell proliferation (biological process, GO:0048662)
- DKFZp459G151: involved in, ISS

negative regulation of stem cell population maintenance (biological process, GO:1902455)
- LOXL2: involved in, ISS

negative regulation of store-operated calcium channel activity (biological process, GO:1901340)
- UBQLN1: involved in, ISS

negative regulation of substrate adhesion-dependent cell spreading (biological process, GO:1900025)
- ITGB1BP1: involved in, ISS
- DMTN: involved in, ISS

negative regulation of synaptic vesicle exocytosis (biological process, GO:2000301)
- FMR1: involved in, ISS

negative regulation of transcription by RNA polymerase II (biological process, GO:0000122)
- SNW1: involved in, ISS
- DDX5: involved in, ISS
- RNF2: involved in, ISS
- CCND1: involved in, ISS
- MEF2A: involved in, ISS
- HDAC3: involved in, ISS
- NFE2L1: involved in, ISS PMID:15308669
- MEF2C: involved in, ISS
- PAF1: involved in, ISS
- FNIP2: involved in, ISS
- RTF1: involved in, ISS
- ZHX2 (Zinc fingers and homeoboxes protein 2): involved in, ISS
- SIRT2: involved in, ISS
- FLCN: involved in, ISS
- LOXL2: involved in, ISS
- CXXC5 (CXXC-type zinc finger protein 5): involved in, ISS
- SARS1: involved in, ISS
- FNIP1: involved in, ISS
- DKFZp468I1913: involved in, ISS PMID:15577913; involved in, ISS PMID:12817026; involved in, ISS PMID:15611242

negative regulation of transcription elongation by RNA polymerase II (biological process, GO:0034244)
- RNF8: involved in, ISS

negative regulation of transforming growth factor beta receptor signaling pathway (biological process, GO:0030512)
- SPRED2: involved in, ISS
- SPRY2: involved in, ISS

negative regulation of translation (biological process, GO:0017148)
- DDX6: involved in, ISS
- LSM14A: involved in, ISS
- FMR1: involved in, ISS
- RPL13A: involved in, ISS

negative regulation of translation in response to endoplasmic reticulum stress (biological process, GO:1902010)
- SESN2: involved in, ISS

negative regulation of translational initiation (biological process, GO:0045947)
- FMR1: involved in, ISS

negative regulation of translational initiation in response to stress (biological process, GO:0032057)
- EIF2S1: involved in, ISS

negative regulation of tubulin deacetylation (biological process, GO:1904428)
- BEX4: involved in, ISS

negative regulation of type 2 immune response (biological process, GO:0002829)
- DKFZp468I1913: involved in, ISS PMID:10438949

negative regulation of type I interferon production (biological process, GO:0032480)
- BANF1: involved in, ISS

negative regulation of type I interferon-mediated signaling pathway (biological process, GO:0060339)
- YTHDF3: involved in, ISS

negative regulation of vascular endothelial growth factor production (biological process, GO:1904046)
- SARS1: involved in, ISS

negative regulation of vasoconstriction (biological process, GO:0045906)
- ITGB1: involved in, ISS

negative regulation of viral genome replication (biological process, GO:0045071)
- DKFZp459F079: involved in, ISS

negative regulation of voltage-gated calcium channel activity (biological process, GO:1901386)
- FMR1: involved in, ISS

nephron tubule epithelial cell differentiation (biological process, GO:0072160)
- MEF2C: involved in, ISS
- DKFZp459G172: involved in, ISS

nervous system development (biological process, GO:0007399)
- TPP1: involved in, ISS

netrin-activated signaling pathway (biological process, GO:0038007)
- SHTN1: involved in, ISS

neural crest cell development (biological process, GO:0014032)
- CDH2: involved in, ISS

neural crest cell differentiation (biological process, GO:0014033)
- MEF2C: involved in, ISS PMID:21610032

neural crest cell migration (biological process, GO:0001755)
- PHACTR4: involved in, ISS

neural crest formation (biological process, GO:0014029)
- POLR1B (DNA-directed RNA polymerase I subunit RPA2): involved in, ISS

neural retina development (biological process, GO:0003407)
- GPM6A (Neuronal membrane glycoprotein M6-a): involved in, ISS

neural tube closure (biological process, GO:0001843)
- PHACTR4: involved in, ISS

neurogenesis (biological process, GO:0022008)
- VXN (Vexin): involved in, ISS

neuron apoptotic process (biological process, GO:0051402)
- GAPDH: involved in, ISS

neuron development (biological process, GO:0048666)
- MEF2C: involved in, ISS
- UGDH: involved in, ISS

neuron differentiation (biological process, GO:0030182)
- MEF2C: involved in, ISS
- ITM2C (Integral membrane protein 2C): involved in, ISS
- VXN: involved in, ISS

neuron fate commitment (biological process, GO:0048663)
- ID2: acts upstream of, ISS

neuron migration (biological process, GO:0001764)
- FGF13: involved in, ISS
- GPM6A: involved in, ISS
- SEPTIN4: involved in, ISS
- TUBGCP2: involved in, ISS
- SH3RF1 (E3 ubiquitin-protein ligase SH3RF1): involved in, ISS

neuron projection development (biological process, GO:0031175)
- VAPA (Vesicle-associated membrane protein-associated protein A): involved in, ISS
- FLRT3: involved in, ISS
- ZFYVE27: involved in, ISS
- TBC1D23: involved in, ISS
- BLOC1S1: involved in, ISS
- EHD1: involved in, ISS
- RAB11A: involved in, ISS

neuron projection extension (biological process, GO:1990138)
- FLRT3: involved in, ISS

neuron projection morphogenesis (biological process, GO:0048812)
- Pacsin1 (Protein kinase C and casein kinase substrate in neurons protein 1): involved in, ISS
- GPM6A: involved in, ISS
- SHTN1: involved in, ISS
- CNTNAP2 (Contactin-associated protein-like 2): involved in, ISS

neuronal stem cell population maintenance (biological process, GO:0097150)
- SRRT (Serrate RNA effector molecule homolog): involved in, ISS
- CDH2: involved in, ISS

neurotransmitter receptor cycle (biological process, GO:0099627)
- NSG1: involved in, ISS

neurotrophin TRK receptor signaling pathway (biological process, GO:0048011)
- ZFYVE27: involved in, ISS

neutral amino acid transport (biological process, GO:0015804)
- SLC38A4: involved in, ISS
- SLC6A15: involved in, ISS
- SLC7A8 (Large neutral amino acids transporter small subunit 2): involved in, ISS

neutrophil activation (biological process, GO:0042119)
- ANXA1: involved in, ISS

neutrophil chemotaxis (biological process, GO:0030593)
- SRP54: involved in, ISS
- CXADR: involved in, ISS

neutrophil degranulation (biological process, GO:0043312)
- VAMP7: involved in, ISS PMID:14993220
- DKFZp469D0239 (Syntaxin-binding protein 2): involved in, ISS

neutrophil differentiation (biological process, GO:0030223)
- LBR: involved in, ISS

nitric oxide transport (biological process, GO:0030185)
- AQP1: involved in, ISS

non-canonical inflammasome complex assembly (biological process, GO:0160075)
- GBP1: involved in, ISS

nuclear chromosome segregation (biological process, GO:0098813)
- KLHDC8B: involved in, ISS

nuclear envelope organization (biological process, GO:0006998)
- NUP93 (Nuclear pore complex protein Nup93): involved in, ISS
- REEP4: involved in, ISS

nuclear membrane reassembly (biological process, GO:0031468)
- CHMP7: involved in, ISS

nuclear polyadenylation-dependent mRNA catabolic process (biological process, GO:0071042)
- PNPT1: involved in, ISS

nuclear pore complex assembly (biological process, GO:0051292)
- NUP93: involved in, ISS

nuclear pore organization (biological process, GO:0006999)
- SEH1L: involved in, ISS

nuclear-transcribed mRNA catabolic process (biological process, GO:0000956)
- DDX5: involved in, ISS
- NBDY: involved in, ISS

nuclear-transcribed mRNA catabolic process, no-go decay (biological process, GO:0070966)
- HBS1L (HBS1-like protein): involved in, ISS
- PELO (Protein pelota homolog): involved in, ISS

nuclear-transcribed mRNA catabolic process, nonsense-mediated decay (biological process, GO:0000184)
- EIF3E (Eukaryotic translation initiation factor 3 subunit E): involved in, ISS
- SMG6 (Telomerase-binding protein EST1A): involved in, ISS

nuclear-transcribed mRNA poly(A) tail shortening (biological process, GO:0000289)
- PNLDC1 (Poly(A)-specific ribonuclease PNLDC1): involved in, ISS

nucleobase-containing small molecule catabolic process (biological process, GO:0034656)
- ENTPD7: involved in, ISS

nucleoside diphosphate metabolic process (biological process, GO:0009132)
- NME1: involved in, ISS

nucleoside salvage (biological process, GO:0043174)
- DCTD (Deoxycytidylate deaminase): involved in, ISS

nucleoside triphosphate biosynthetic process (biological process, GO:0009142)
- NME2: involved in, ISS

nucleosome assembly (biological process, GO:0006334)
- SART3: involved in, ISS

nucleotide-binding domain, leucine rich repeat containing receptor signaling pathway (biological process, GO:0035872)
- RNF34: involved in, ISS

nucleotide-excision repair (biological process, GO:0006289)
- ERCC3: involved in, ISS
- RPA1: involved in, ISS
- KAT5: involved in, ISS
- RPA2: involved in, ISS

obsolete mitochondrion-endoplasmic reticulum membrane tethering (biological process, GO:1990456)
- VMP1: involved in, ISS
- PSEN2: involved in, ISS

obsolete vesicle docking (biological process, GO:0048278)
- CAV2: involved in, ISS PMID:12743374

obsolete vesicle tethering to Golgi (biological process, GO:0099041)
- TBC1D23: involved in, ISS

odontoblast differentiation (biological process, GO:0071895)
- SMAD2: involved in, ISS

oligodendrocyte differentiation (biological process, GO:0048709)
- MIOS: involved in, ISS

oligodendrocyte progenitor proliferation (biological process, GO:0070444)
- MIOS: involved in, ISS

oligosaccharide catabolic process (biological process, GO:0009313)
- NEU1 (Sialidase-1): involved in, ISS

one-carbon metabolic process (biological process, GO:0006730)
- SFXN3: acts upstream of, ISS

oocyte development (biological process, GO:0048599)
- YTHDC2: involved in, ISS

oocyte growth (biological process, GO:0001555)
- DCAF13: involved in, ISS

organelle assembly (biological process, GO:0070925)
- YTHDF3: involved in, ISS

organelle disassembly (biological process, GO:1903008)
- PLAAT3: involved in, ISS

organelle localization (biological process, GO:0051640)
- MISP: involved in, ISS

organelle localization by membrane tethering (biological process, GO:0140056)
- VMP1: involved in, ISS

ossification (biological process, GO:0001503)
- ALOX15: involved in, ISS
- TMCO1: involved in, ISS

osteoblast differentiation (biological process, GO:0001649)
- MEF2C: involved in, ISS

osteoclast differentiation (biological process, GO:0030316)
- SLC4A2: involved in, ISS

outflow tract morphogenesis (biological process, GO:0003151)
- MEF2C: involved in, ISS

ovarian follicle atresia (biological process, GO:0001552)
- HYAL3: involved in, ISS

oxaloacetate metabolic process (biological process, GO:0006107)
- PCK1: involved in, ISS
- FAHD1 (Oxaloacetate tautomerase FAHD1, mitochondrial): involved in, ISS

oxidative RNA demethylation (biological process, GO:0035513)
- JMJD6 (Bifunctional arginine demethylase and lysyl-hydroxylase JMJD6): involved in, ISS

oxidative stress-induced premature senescence (biological process, GO:0090403)
- PLA2R1 (Secretory phospholipase A2 receptor): involved in, ISS
- BMAL1: involved in, ISS

pH reduction (biological process, GO:0045851)
- SLC4A3 (Anion exchange protein 3): involved in, ISS

paraxial mesoderm morphogenesis (biological process, GO:0048340)
- SMAD2: involved in, ISS

penetration of zona pellucida (biological process, GO:0007341)
- HYAL3: involved in, ISS

pentose-phosphate shunt (biological process, GO:0006098)
- RPE: involved in, ISS

peptide catabolic process (biological process, GO:0043171)
- TPP1: involved in, ISS
- CPQ (Carboxypeptidase Q): involved in, ISS

peptide hormone processing (biological process, GO:0016486)
- PCSK2 (Neuroendocrine convertase 2): involved in, ISS

peptide metabolic process (biological process, GO:0006518)
- MME: involved in, ISS

peptidyl-L-cysteine S-palmitoylation (biological process, GO:0018230)
- CLIP3: involved in, ISS
- ZDHHC21: involved in, ISS

peptidyl-cysteine S-trans-nitrosylation (biological process, GO:0035606)
- GAPDH: involved in, ISS

peptidyl-lysine deacetylation (biological process, GO:0034983)
- SIRT2: involved in, ISS

peptidyl-lysine demalonylation (biological process, GO:0036047)
- SIRT5 (NAD-dependent protein deacylase sirtuin-5, mitochondrial): involved in, ISS

peptidyl-lysine desuccinylation (biological process, GO:0036049)
- SIRT5: involved in, ISS

peptidyl-lysine dimethylation (biological process, GO:0018027)
- CSKMT (Citrate synthase-lysine N-methyltransferase CSKMT, mitochondrial): involved in, ISS

peptidyl-lysine hydroxylation to 5-hydroxy-L-lysine (biological process, GO:0018395)
- JMJD6: involved in, ISS

peptidyl-lysine monomethylation (biological process, GO:0018026)
- CSKMT: involved in, ISS

peptidyl-lysine oxidation (biological process, GO:0018057)
- LOXL2: involved in, ISS

peptidyl-lysine trimethylation (biological process, GO:0018023)
- CSKMT: involved in, ISS

peptidyl-serine phosphorylation (biological process, GO:0018105)
- PCK1: involved in, ISS
- CDK1: involved in, ISS

peptidyl-threonine dephosphorylation (biological process, GO:0035970)
- DUSP18: involved in, ISS

peptidyl-threonine phosphorylation (biological process, GO:0018107)
- CDK1: involved in, ISS

peptidyl-tyrosine dephosphorylation (biological process, GO:0035335)
- DUSP18: involved in, ISS

pericentric heterochromatin formation (biological process, GO:0031508)
- SUV39H1: involved in, ISS

peroxisome membrane biogenesis (biological process, GO:0016557)
- PEX19 (Peroxisomal biogenesis factor 19): involved in, ISS

peroxisome organization (biological process, GO:0007031)
- PEX11B (Peroxisomal membrane protein 11B): involved in, ISS
- PLAAT3: involved in, ISS
- PEX19: involved in, ISS

peroxisome proliferator activated receptor signaling pathway (biological process, GO:0035357)
- ACTN4 (Alpha-actinin-4): involved in, ISS

pexophagy (biological process, GO:0000425)
- SQSTM1: involved in, ISS

phagocytosis (biological process, GO:0006909)
- LTAP1 (Lipid transport auxiliary protein 1): involved in, ISS
- MESD (LRP chaperone MESD): involved in, ISS
- ANXA1: involved in, ISS

phagocytosis, engulfment (biological process, GO:0006911)
- MYH9: involved in, ISS (has input collagen type I trimer)
- VAMP7: involved in, ISS PMID:15133481

phagosome acidification (biological process, GO:0090383)
- RAB7A: involved in, ISS

phagosome-lysosome fusion (biological process, GO:0090385)
- RAB7A: involved in, ISS
- ARL8B: involved in, ISS

phenylalanine transport (biological process, GO:0015823)
- SLC43A2: involved in, ISS

phenylalanyl-tRNA aminoacylation (biological process, GO:0006432)
- FARSB (Phenylalanine--tRNA ligase beta subunit): involved in, ISS
- FARSA (Phenylalanine--tRNA ligase alpha subunit): involved in, ISS

phosphate ion homeostasis (biological process, GO:0055062)
- TMEM174 (Transmembrane protein 174): involved in, ISS

phosphate ion transport (biological process, GO:0006817)
- SLC34A2 (Sodium-dependent phosphate transport protein 2B): involved in, ISS

phosphate-containing compound metabolic process (biological process, GO:0006796)
- TGFB1: involved in, ISS

phosphatidic acid biosynthetic process (biological process, GO:0006654)
- ABHD5 (1-acylglycerol-3-phosphate O-acyltransferase ABHD5): involved in, ISS

phosphatidylcholine catabolic process (biological process, GO:0034638)
- PLA2G4A: involved in, ISS

phosphatidylethanolamine biosynthetic process (biological process, GO:0006646)
- SELENOI (Ethanolaminephosphotransferase 1): involved in, ISS
- PISD: involved in, ISS
- ALOX15: involved in, ISS

phosphatidylglycerol catabolic process (biological process, GO:0034478)
- PLA2G4A: involved in, ISS

phosphatidylinositol biosynthetic process (biological process, GO:0006661)
- DKFZp459A2126: involved in, ISS

phosphatidylinositol dephosphorylation (biological process, GO:0046856)
- MTMR2 (Phosphatidylinositol-3,5-bisphosphate 3-phosphatase MTMR2): involved in, ISS
- SACM1L (Phosphatidylinositol-3-phosphatase SAC1): involved in, ISS
- MTM1: involved in, ISS

phosphatidylserine catabolic process (biological process, GO:0006660)
- ABHD16A: involved in, ISS

phospholipid metabolic process (biological process, GO:0006644)
- PLAAT3: involved in, ISS

photoreceptor cell development (biological process, GO:0042461)
- ARL3: involved in, ISS

phototransduction, visible light (biological process, GO:0007603)
- CHRM1: involved in, ISS (occurs in pinealocyte)
- GNA11: involved in, ISS (occurs in pinealocyte)
- GNA14: involved in, ISS (occurs in pinealocyte)

pilomotor reflex (biological process, GO:0097195)
- HPN: involved in, ISS

placenta development (biological process, GO:0001890)
- CUL7: involved in, ISS

plasma membrane copper ion transport (biological process, GO:0015679)
- SLC31A1: involved in, ISS

plasma membrane phospholipid scrambling (biological process, GO:0017121)
- SERINC3: involved in, ISS

plasma membrane repair (biological process, GO:0001778)
- ARL8B: involved in, ISS

plasma membrane to endosome transport (biological process, GO:0048227)
- RAB5B: involved in, ISS
- RAB5C: involved in, ISS

plasma membrane tubulation (biological process, GO:0097320)
- Pacsin1: involved in, ISS

platelet activation (biological process, GO:0030168)
- PDIA6 (Protein disulfide-isomerase A6): involved in, ISS

platelet aggregation (biological process, GO:0070527)
- PDIA6: involved in, ISS

platelet formation (biological process, GO:0030220)
- MEF2C: involved in, ISS

polarized epithelial cell differentiation (biological process, GO:0030859)
- RAB10: involved in, ISS

poly(A)+ mRNA export from nucleus (biological process, GO:0016973)
- ZC3H11A (Zinc finger CCCH domain-containing protein 11A): involved in, ISS

poly(A)-dependent snoRNA 3'-end processing (biological process, GO:0071051)
- PARN: involved in, ISS

poly-N-acetyllactosamine biosynthetic process (biological process, GO:0030311)
- B4GAT1 (Beta-1,4-glucuronyltransferase 1): NOT involved in, ISS

porphyrin-containing compound catabolic process (biological process, GO:0006787)
- UROD (Uroporphyrinogen decarboxylase): involved in, ISS

positive chemotaxis (biological process, GO:0050918)
- MET (Hepatocyte growth factor receptor): involved in, ISS

positive regulation of ATP-dependent activity (biological process, GO:0032781)
- TOR1AIP1 (Torsin-1A-interacting protein 1): involved in, ISS
- RGN: involved in, ISS

positive regulation of ATPase-coupled calcium transmembrane transporter activity (biological process, GO:1901896)
- VMP1: involved in, ISS

positive regulation of B cell apoptotic process (biological process, GO:0002904)
- FNIP1: involved in, ISS

positive regulation of B cell differentiation (biological process, GO:0045579)
- MMP14: involved in, ISS

positive regulation of B cell proliferation (biological process, GO:0030890)
- TFRC (Transferrin receptor protein 1): involved in, ISS
- MEF2C: involved in, ISS
- DKFZp468I1913: involved in, ISS PMID:9171827

positive regulation of CD8-positive, alpha-beta cytotoxic T cell extravasation (biological process, GO:2000454)
- FADD: involved in, ISS

positive regulation of D-glucose transmembrane transport (biological process, GO:0010828)
- CLIP3: involved in, ISS
- C2CD5: involved in, ISS

positive regulation of DNA binding (biological process, GO:0043388)
- TXN (Thioredoxin): involved in, ISS
- SIRT2: involved in, ISS

positive regulation of DNA damage checkpoint (biological process, GO:2000003)
- CCAR2: involved in, ISS

positive regulation of DNA damage response, signal transduction by p53 class mediator (biological process, GO:0043517)
- PLA2R1: involved in, ISS
- DDX5: involved in, ISS

positive regulation of DNA repair (biological process, GO:0045739)
- BRCC3: involved in, ISS
- RNF8: involved in, ISS
- BABAM2: involved in, ISS
- BABAM1: involved in, ISS
- DHX9: involved in, ISS

positive regulation of DNA replication (biological process, GO:0045740)
- CTC1 (CST complex subunit CTC1): involved in, ISS
- DHX9: involved in, ISS

positive regulation of DNA-templated transcription (biological process, GO:0045893)
- SPIN1 (Spindlin-1): involved in, ISS
- ZBTB48 (Zinc finger and BTB domain-containing protein 48): involved in, ISS
- PPARGC1A: involved in, ISS
- PRDM10 (PR domain zinc finger protein 10): involved in, ISS
- MEF2C: involved in, ISS
- SMAD2: involved in, ISS
- TGFB3: involved in, ISS
- JMJD6: involved in, ISS
- MLLT11: involved in, ISS
- BMAL1: involved in, ISS
- HNF1B: involved in, ISS
- KAT5: involved in, ISS
- ILF2 (Interleukin enhancer-binding factor 2): involved in, ISS
- PAX8 (Paired box protein Pax-8): involved in, ISS
- LBH: involved in, ISS
- CLOCK: involved in, ISS
- NME2: involved in, ISS
- DKFZp459D206: involved in, ISS
- ID2: involved in, ISS (has input UniProtKB:P35428)
- TGFBR1: involved in, ISS
- CNBP (CCHC-type zinc finger nucleic acid binding protein): involved in, ISS
- DKFZp468D0111: involved in, ISS
- TRIM16 (E3 ubiquitin-protein ligase TRIM16): involved in, ISS
- RORC: involved in, ISS

positive regulation of ERAD pathway (biological process, GO:1904294)
- RNF185: involved in, ISS
- HERPUD1 (Homocysteine-responsive endoplasmic reticulum-resident ubiquitin-like domain member 1 protein): involved in, ISS
- UBQLN1: involved in, ISS

positive regulation of ERK1 and ERK2 cascade (biological process, GO:0070374)
- FGF1: involved in, ISS
- CHI3L1: involved in, ISS
- ALOX15: involved in, ISS

positive regulation of G protein-coupled receptor signaling pathway (biological process, GO:0045745)
- SLC39A14: involved in, ISS

positive regulation of G2/M transition of mitotic cell cycle (biological process, GO:0010971)
- CCND1: involved in, ISS

positive regulation of GTPase activity (biological process, GO:0043547)
- DKFZp459C1015: involved in, ISS

positive regulation of Golgi to plasma membrane protein transport (biological process, GO:0042998)
- ATP2C1: involved in, ISS

positive regulation of IP-10 production (biological process, GO:0071660)
- DHX35: involved in, ISS

positive regulation of JNK cascade (biological process, GO:0046330)
- RNF13 (E3 ubiquitin-protein ligase RNF13): involved in, ISS
- PJA2: involved in, ISS
- SH3RF1: involved in, ISS

positive regulation of JUN kinase activity (biological process, GO:0043507)
- MAP3K7: involved in, ISS

positive regulation of L-glutamate import across plasma membrane (biological process, GO:0002038)
- ARL6IP1: involved in, ISS

positive regulation of MAPK cascade (biological process, GO:0043410)
- TRIM5: involved in, ISS
- LAMTOR1: involved in, ISS
- PHB2: NOT involved in, ISS

positive regulation of NLRP3 inflammasome complex assembly (biological process, GO:1900227)
- BRCC3: involved in, ISS

positive regulation of Notch signaling pathway (biological process, GO:0045747)
- ITGB1BP1: involved in, ISS

positive regulation of RIG-I signaling pathway (biological process, GO:1900246)
- DHX35: involved in, ISS

positive regulation of RNA export from nucleus (biological process, GO:0046833)
- CPSF6: involved in, ISS
- DHX9: involved in, ISS

positive regulation of RNA splicing (biological process, GO:0033120)
- RBM22: involved in, ISS
- PIK3R1: involved in, ISS

positive regulation of Ras protein signal transduction (biological process, GO:0046579)
- SHOC2: involved in, ISS

positive regulation of SMAD protein signal transduction (biological process, GO:0060391)
- NUP93: involved in, ISS
- TGFB2: involved in, ISS
- TGFB1: involved in, ISS

positive regulation of T cell activation (biological process, GO:0050870)
- DKFZp459C1015: involved in, ISS

positive regulation of T cell mediated cytotoxicity (biological process, GO:0001916)
- FADD: involved in, ISS

positive regulation of T cell migration (biological process, GO:2000406)
- RHOA: involved in, ISS

positive regulation of T cell proliferation (biological process, GO:0042102)
- TFRC: involved in, ISS
- ANXA1: involved in, ISS

positive regulation of T-helper 1 cell differentiation (biological process, GO:0045627)
- ANXA1: involved in, ISS

positive regulation of T-helper 17 cell lineage commitment (biological process, GO:2000330)
- OPA1: involved in, ISS

positive regulation of T-helper 2 cell cytokine production (biological process, GO:2000553)
- RSAD2: involved in, ISS

positive regulation of TOR signaling (biological process, GO:0032008)
- HDAC3: involved in, ISS
- LAMTOR1: involved in, ISS
- LAMTOR4: involved in, ISS
- FLCN: involved in, ISS
- DKFZp469A0126: involved in, ISS
- LAMTOR3: involved in, ISS

positive regulation of TORC1 signaling (biological process, GO:1904263)
- MIOS: involved in, ISS
- ATP6V0D1: involved in, ISS
- FNIP2: involved in, ISS
- SEH1L: involved in, ISS
- USP4: involved in, ISS
- ATP6V1A: involved in, ISS
- LAMTOR1: involved in, ISS
- LAMTOR4: involved in, ISS
- GPR155: involved in, ISS
- LAMTOR3: involved in, ISS
